Osteoporosis
Homo sapiens, Enrichr library DisGeNET

Set type: genes associated with a disease
Resource: https://www.disgenet.org

Genes (440):
POLD1, ALOX12, TMEM165, HS6ST1, PTGER4, SNX10, VPS13B, CLC, PLS3, SOST, MIR27A, PRKACA, MITF, ATP7A, NHP2, VCL, CBS, CD40, LCT, FGF17, RAPGEF5, PTPRF, WNT3A, AGT, TERT,
DBP, PLEK, BCL2, TGFB1, GK, PRDM2, BTF3P11, ANOS1, CXCL8, METTL21C, WDR19, NR0B1, HPGD, POF1B, CASR, HSD17B1, SLC25A19, ZFP1, RECQL4, HFE, MIR106B, DMD, PIGT, PDLIM4, DKC1,
HAP1, ITGA1, PLOD1, PTPN11, ELAVL2, CXXC1, MMP1, GH1, FSHR, IL37, APOE, GORAB, IRAK3, HSD17B4, SRY, SPRY1, CST3, COL1A1, RSU1, DKK1, TSC22D3, PLIN4, CALCA, CCN6, TNFRSF1B,
CDX2, KDM6B, KIT, DUSP6, PRL, SLC7A7, TPH1, CSF1R, ADRA1D, DDR2, ATIC, CHAD, SLC12A3, BMP2K, HSD3B2, P4HB, FOXA1, LIFR, GPC6, CYP27B1, IRS2, IFNG, DLX5, IGF1R, ICAM1,
ALDH2, ABCB1, RPL29, SH3PXD2B, BMPR1B, MEPE, THSD4, ESRRA, OSBPL1A, XYLT2, DSPP, HJV, MIR214, IL16, BANF1, PLXNA2, WWOX, PTH, BAX, NOTCH2, ABCC9, RUNX3, CLCN5, IDH2, SLC7A1,
SMPD1, POR, CSF1, MECOM, ACTG1, CTDP1, MYC, THSD7A, CYP11A1, ZBTB20, ASAH1, CHST3, CRTAP, CALCR, MIR148A, CAP1, GC, SBDS, COMT, CYP24A1, AIP, GPD2, GAPDH, ACE, RORA,
TIMP2, SLC12A1, PTK2B, LEPR, IFT122, SMS, SQOR, SOX9, SLCO6A1, DMRT3, IL3, IGF2, TNFSF11, WDR35, CCL20, PPARA, ZNF384, B3GALT6, CASP7, HSD11B1, KISS1R, TACR3, GSTK1, NR1I2, HPGDS,
PCCB, CDC73, HBB, PTH1R, GALT, RXFP2, CYP3A4, AR, IL1RN, PDE8B, ANKH, GHR, EIF2AK3, LRP6, WT1, PLOD2, GREM2, SLC37A4, ABCC6, CALM1, FTO, RAP1A, CRY2, ELN, ALOX15,
POMC, TOB1, KCNJ8, TRPV1, ATP7B, SMARCA1, EEF1A2, MMP14, FKBP10, BMP4, MTNR1B, IL1A, IGF1, LRP1, CANT1, REN, UGT2B17, STAT1, WRN, CYP11B1, ZFPM2, GPX1, FYN, IL6R, AGER,
LOX, RPL11, TBC1D8, CSF3, DCAF13, USP8, TGM2, DICER1, SHBG, PRKAR1A, GALNS, TLN1, GLB1, KHDRBS1, CYP1B1, FABP3, ESR1, LRP4, CYP2B6, TNFRSF11A, SPRY4, LEP, RSPO3, MLXIPL, MGP,
HIF1A, GNRHR, VPS53, MIR338, TUBA1B, ARMC5, CA2, NELL1, CYP19A1, PCCA, TXNRD1, ZNF469, CAMKK2, PTN, MGLL, CER1, FGF13, WNT1, IL17B, NR5A1, PKM, MIR2861, ANTXR2, HGF, P2RX7,
IL6, RNU4ATAC, IFIH1, MAPK1, QPCT, COL1A2, ROR2, IL15, MMP2, DOK6, WDR11, LRP5, VAMP7, OSCAR, SAA3P, PARK7, TNF, GATA4, FGF8, CAVIN1, MEN1, INSL3, CIITA, COPD, TNFRSF11B,
SPTBN1, GSN, MAPK14, BGLAP, TINF2, OXCT1, MMP13, TWIST1, GTF2B, SPP1, HPSE, CLCN7, NSMF, IFNB1, COL7A1, SLC34A1, PCNA, TRPV4, TRAF6, PROKR2, ANXA2, RSPO1, CYP27A1, CDH23, GALNT3,
S100A12, NOP10, MTHFR, PNP, IFT43, IFNGR1, FGFR1, ESR2, ZNF266, CCND1, SPARC, PYCR1, WDR1, SFRP4, G6PC1, FGF21, KDM4B, SOD2, PDE11A, PROK2, RAB7B, HSPG2, LMNA, MAPK3, ITGAV,
WNK4, PTMA, CTSK, CAT, GPATCH1, AHSG, CTC1, ERCC6, TPI1, TAC3, TMEM135, NFKB1, KL, BHLHE40, NHERF1, SP7, BEST1, GCM2, FGA, RAB3GAP1, ADRB2, SLC22A11, ADCY5, CNR2, GSR,
KISS1, VDR, ALPL, FGF2, FGB, ARHGEF3, GSTM3, PSMA2, NOG, CCT2, PSMA5, IL1B, PGLS, CRHR1, LTA, CYB5A, U2AF1, BMP2, SVIL, PEX12, CYP1A1, EXT1, ADAMTS2, TPM4, PTHLH,
ZMPSTE24, ID4, NSD1, ALB, NRIP1, ALDH7A1, LTF, MIR34A, IL20, SIRT1, WNT16, FTCDNL1, HMGCR, MT1G, TERC, GNAS, MAB21L2, SLC26A2, ATP6V1G1, IFT52, PPARG, CHD7, PRDM5, RNU1-1, SOX6,
FOXO1, IRS1, ZDHHC13, STRA6, JAG1, PRDX3, MIR503, CYP17A1, VKORC1, RUNX2, MAP3K1, GNRH1, ENO1, CD44, INPP4B
